# ethopropazine

Organism: Homo sapiens
Source: DSigDB
Evidence: text mining of abstracts

Genes named with it (49):
- AATF (apoptosis antagonizing transcription factor): PMID 22407886, 22407886, 21740955, 21397501, 21144749, 20401964
- ACHE (acetylcholinesterase (Yt blood group)): PMID 22407886, 21397501, 21144749, 22027027, 22027027, 23550593
- ATP13A2 (ATPase cation transporting 13A2): PMID 20483373, 22166458, 23580333, 20043722, 20721915, 23127617
- ATP8A2 (ATPase phospholipid transporting 8A2): PMID 22219196, 21147754, 24721425, 22841634, 22057787, 23867819
- ATXN3 (ataxin 3): PMID 24063750, 22081612, 21116127, 20940148, 23653622, 23653622
- AURKB (aurora kinase B): PMID 20118996, 23267366, 21126205, 23620051, 22743996, 24797938
- BCL2 (BCL2 apoptosis regulator): PMID 23985961, 20889974, 22472907, 24999239, 24568130, 23325812
- BECN1 (beclin 1): PMID 23519076, 23737459, 24386307, 24999239, 23165879, 20057503
- BNIP3 (BCL2 interacting protein 3): PMID 22077334, 21890690, 23964069, 23894530, 23691217
- CASP3 (caspase 3): PMID 22841634, 21829757, 23359614, 24252343, 24440618, 22492702
- CBLL2 (Cbl proto-oncogene like 2): PMID 23986804, 22739253, 19734163, 22954671, 22496854, 20194754
- CYCS (cytochrome c, somatic): PMID 22215441, 22460798, 23291452, 24329038, 20200480, 22792159
- FBXO7 (F-box protein 7): PMID 23933751, 23196729, 22166450, 21700586, 23776368, 24107298
- GBA1 (glucosylceramidase beta 1): PMID 20182943, 23818421, 22166458, 22442429, 23580333, 22451330
- GCH1 (GTP cyclohydrolase 1): PMID 23313192, 21212098, 24195216, 22342763, 23643664, 20965169
- GP1BB (glycoprotein Ib platelet subunit beta): PMID 22227451, 22562816, 22562816, 22562816, 22792159, 22792159
- HEBP1 (heme binding protein 1): PMID 23039195, 24284401, 20060165, 21858193, 23691217
- HSPA4 (heat shock protein family A (Hsp70) member 4): PMID 20404045, 23823983, 19815012, 20889486, 22710069
- HTRA2 (HtrA serine peptidase 2): PMID 21120708, 23024178, 20735469, 20887867, 24522549, 23776368
- IDE (insulin degrading enzyme): PMID 21050448, 22236144, 20965169, 19610108, 24068046
- INS (insulin): PMID 24096089, 21376232, 24949970, 24187134, 22098618, 21945539
- LRRK2 (leucine rich repeat kinase 2): PMID 18644660, 20817232, 20969957, 21603187, 20506312, 24868412
- MAGI1 (membrane associated guanylate kinase, WW and PDZ domain containing 1): PMID 23754282, 23661642, 21532592, 23727886, 21633666, 23770917
- MAOB (monoamine oxidase B): PMID 24522637, 22329629, 22329629, 23258538, 22507762
- MAP1LC3A (microtubule associated protein 1 light chain 3 alpha): PMID 23555273, 20889974, 24329038, 23325812, 22275429, 24801902
- MAPK3 (mitogen-activated protein kinase 3): PMID 24797938, 24029689, 21209200, 25020805, 23974709, 22785397
- MED12 (mediator complex subunit 12): PMID 23453807, 21504582, 20383334, 21613270, 21408142, 24388463
- MFN1 (mitofusin 1): PMID 21615408, 23933751, 23319602, 21296869, 22914740, 22914740
- MFN2 (mitofusin 2): PMID 23845246, 21252228, 22807239, 21296869, 23620051, 23958438
- MRPL23 (mitochondrial ribosomal protein L23): PMID 20506312, 22482450, 20091141, 22377733, 21212098, 24079843
- NUP62 (nucleoporin 62): PMID 24823375, 22301916, 20457763, 21687634, 23220115, 24999239
- PARK7 (Parkinsonism associated deglycase): PMID 22926193, 21603187, 20940149, 20146068, 20506312, 21568830
- PDSS2 (decaprenyl diphosphate synthase subunit 2): PMID 22564413, 21252228, 21292769, 21292769, 23345212, 21504582
- PINK1 (PTEN induced kinase 1): PMID 23348839, 22910362, 20153330, 21437181, 23206589, 20798600
- PLA2G1B (phospholipase A2 group IB): PMID 23196729, 22166450, 21700586, 21700586, 24919816, 24919816
- PLAU (plasminogen activator, urokinase): PMID 24473149, 21113145, 24418467, 24418467, 23827471, 23392669
- PTEN (phosphatase and tensin homolog): PMID 20724841, 21146459, 24735649, 19966284, 23620051, 23580333
- ROS1 (ROS proto-oncogene 1, receptor tyrosine kinase): PMID 24096089, 23307929, 23628791, 20060165, 25104948
- SIRT1 (sirtuin 1): PMID 24487387, 24669285, 22914317, 24388463, 22657837
- SLC6A3 (solute carrier family 6 member 3): PMID 20607337, 22342763, 23643664, 24749734, 20965169, 23628791
- STIP1 (stress induced phosphoprotein 1): PMID 21687634, 20604804, 20890124, 20098416, 20116986, 25104948
- TFAM (transcription factor A, mitochondrial): PMID 22367142, 23823983, 22361577, 22361577, 25104948, 23691217
- TLK2 (tousled like kinase 2): PMID 21504582, 20383334, 23525905, 23060438, 21151955, 24878071
- TNF (tumor necrosis factor): PMID 23328674, 23525905, 23010174, 23885119, 24522549, 21858193
- TP53 (tumor protein p53): PMID 23917356, 21930938, 24008413, 23447676, 23985028, 23345212
- TSC1 (TSC complex subunit 1): PMID 20652448, 21221875, 21930938, 23010174, 22431710, 20696900
- UBE2K (ubiquitin conjugating enzyme E2 K): PMID 20188730, 20074049, 22724072, 24162069, 20187240, 21568911
- UBE2L3 (ubiquitin conjugating enzyme E2 L3): PMID 21532592, 24784582, 24856362, 20089136, 24647965, 24906799
- UCHL1 (ubiquitin C-terminal hydrolase L1): PMID 20638372, 24195216, 20709674, 20798247, 20013014, 23776368
